GO term: regulation of NADP metabolic process
Species: Bos taurus
Database: Gene Ontology annotations
Description: Any process that modulates the frequency, rate or extent of NADP metabolic process.
Identifier: GO:1902031
Synonyms: regulation of NADP (oxidized) metabolic process; regulation of NADP (oxidized) metabolism; regulation of NADP (reduced) metabolic process; regulation of NADP (reduced) metabolism; regulation of NADP metabolism; regulation of NADPH metabolic process
Parent terms: is a regulation of purine nucleotide metabolic process
Regulates: regulates NADP+ metabolic process
Child terms with annotated genes: regulation of pentose-phosphate shunt (2)
Aspect: biological process
Evidence codes: IEA electronic annotation

Genes annotated directly (2):
- ME1 (malic enzyme 1): involved in, IEA
- ME2 (malic enzyme 2): involved in, IEA

Further genes annotated to more specific terms (2):
- ALDOB (aldolase, fructose-bisphosphate B)
- TIGAR (TP53 induced glycolysis regulatory phosphatase)
